Structure: hindlimb digit 4
Species: Mus musculus
Database: Alliance of Genome Resources curated wild-type expression
Identifier: EMAPA:17469
Parent terms: is a hindlimb digit; is a limb digit 4
Child terms with annotated genes: hindlimb digit 4 mesenchyme (56); hindlimb digit 4 skin (4); hindlimb digit 4 metatarsal (106); hindlimb digit 4 phalanx (156); hindlimb digit 4 interphalangeal joint (1)
Aspect: anatomical structure

Genes expressed here (29):
- Acvr1 (activin A receptor, type 1): (TS21, RNA in situ) PMID:33217406; (TS20, RNA in situ) PMID:33217406; 1 more
- Angptl1 (angiopoietin-like 1): (TS25, RT-PCR) PMID:41145595
- Ar (androgen receptor): (TS22, immunohistochemistry) PMID:21896736; (TS20, immunohistochemistry) PMID:21896736
- Bcat1 (branched chain aminotransferase 1, cytosolic): (TS25, RT-PCR) PMID:41145595
- Ccn3 (cellular communication network factor 3): (TS25, RT-PCR) PMID:41145595
- Dlk1 (delta like non-canonical Notch ligand 1): (TS25, RT-PCR) PMID:41145595
- Eomes (eomesodermin): (TS20, RNA in situ) PMID:23633963
- Esr1 (estrogen receptor 1 (alpha)): (TS24, immunohistochemistry) PMID:21896736; (TS22, immunohistochemistry) PMID:21896736; 1 more
- Evx2 (even-skipped homeobox 2): (TS21, RNA in situ) PMID:7579515
- Galnt5 (polypeptide N-acetylgalactosaminyltransferase 5): (TS25, RT-PCR) PMID:41145595
- Gdf5 (growth differentiation factor 5): (TS21, RNA in situ) PMID:20034107
- Has2 (hyaluronan synthase 2): (TS25, RT-PCR) PMID:41145595
- Hoxd13 (homeobox D13): (TS21, RNA in situ) PMID:7579515
- Irx1 (Iroquois homeobox 1): (TS21, RNA in situ) PMID:20408909; (TS20, RNA in situ) PMID:20408909
- Irx2 (Iroquois homeobox 2): (TS20, RNA in situ) PMID:20408909; (TS21, RNA in situ) PMID:20408909
- Itm2a (integral membrane protein 2A): (TS25, RT-PCR) PMID:41145595
- Kcnd2 (potassium voltage-gated channel, Shal-related family, member 2): (TS23, RNA in situ) PMID:21267068
- Matn1 (matrilin 1, cartilage matrix protein): (TS23, RNA in situ) PMID:21267068
- Papss2 (3'-phosphoadenosine 5'-phosphosulfate synthase 2): (TS23, RNA in situ) PMID:21267068
- Reep3 (receptor accessory protein 3): (TS23, RNA in situ) PMID:21267068
- Rian (RNA imprinted and accumulated in nucleus): (TS25, RT-PCR) PMID:41145595
- Robo1 (roundabout guidance receptor 1): (TS22, RNA in situ) PMID:11472852; (TS23, RNA in situ) PMID:11472852
- Robo2 (roundabout guidance receptor 2): (TS22, RNA in situ) PMID:11472852; (TS23, RNA in situ) PMID:11472852
- Sall1 (spalt like transcription factor 1): (TS21, RNA in situ) PMID:11231076
- Six1 (sine oculis-related homeobox 1): (TS23, RNA in situ) PMID:21267068
- Sox9 (SRY (sex determining region Y)-box 9): (TS20, RNA in situ) PMID:26685160; (TS20, RNA in situ) PMID:21896736
- Ssc5d (scavenger receptor cysteine rich family, 5 domains): (TS25, RT-PCR) PMID:41145595
- Stxbp6 (syntaxin binding protein 6 (amisyn)): (TS23, RNA in situ) PMID:21267068
- Tmem97 (transmembrane protein 97): (TS23, RNA in situ) PMID:21267068

Further genes annotated to more specific terms (249):
Nedd9, Haus4, Ntm, Spats2l, Dkk3, Hip1r, Plcg2, Tox, Gpc4, Eln, Mir770, Plcd1, Brpf3, Efnb1, Lpar4, Tle2, Trmt10c, Sned1, Mapk8ip2, Runx3, Wwp2, Serinc5, Sdc4, Abtb2, Creb5,
Chrd, Col15a1, Matn3, Mllt3, Stard3nl, Itga11, Pcsk6, Cthrc1, Cngb1, Klf2, Gdf10, Meox2, Caly, Ndufb11b, Rarg, Zc3h18, Fsd2, Fat3, Mir485, Wnk4, Cytl1, Egfr, Slc44a1, Fam91a1, Hes1,
Loxl3, Sorbs2, Pou3f3, Cdh13, Disp1, Ndrg2, Scx, Cspg4, Lars1, Cdkl4, Esx1, Foxq1, Atosa, Marchf2, Fbln2, Tnmd, Chad, Col9a2, Emx2, Fry, Wscd2, Grin2a, Mir700, Thsd4, Hs6st2,
Eme1, Foxc1, H2-T22, Tcp11l2, Col19a1, Col27a1, Olfml2b, Rhpn1, Thbd, Col9a1, Pabir2, Col10a1, Gm5648, Slc26a2, Zc3h7a, Fgfrl1, Col9a3, Mrps18c, Itgb8, Prickle1, Fkbp9, Rimklb, Tns2, Mir300, Cldn11,
Cpm, Fibin, Slc38a2, Col2a1, Foxp1, Rab11fip4, Rasl11b, Tex48, Mir671, Foxp2, Copb1, Tcam1, Pebp4, Il16, Grin3a, Cebpz, Lurap1l, Ier5l, Mir501, Gstt3, Paral1, Fmod, Erg, Ncmap, Ptch1,
Gpc1, Serpine2, Dbx2, Tmem50b, Hmga2, Epha7, Gale, Supt16, Foxf2, Ccn2, Flnb, Cit, Runx2, Mmp8, Camkv, Nans, Lmbrd2, Kcnmb1, Mia, Man1a, Col8a1, Hoxa13, Gli1, Sox8, Daam2,
Por, Cdh2, Slc7a3, Podn, Pdzrn4, P4ha3, Clca3a1, Htra1, Plekhb1, Hand2, Stat3, Ss18l2, Cenps, Mycl, Pdk1, Rara, Clcn2, Bmp5, Cnmd, Pamr1, Asb4, Cmtm5, Mir350, Fzd9, Itpr3,
Pcdh11x, Scrg1, Slc27a1, Kcnmb4, Ppargc1a, Bnip3, Sox4, Prrx1, Peli2, Trpv4, Runx1, Zscan26, Sema3d, Pde8b, Trps1, Epb41l1, Mtss2, Ihh, Rab28, Tgfbi, E330013P04Rik, Osr1, Acot6, Jun, Mir34b,
Thsd7a, Smagp, Uhrf1, Tnc, Ism1, Sult1c2, Extl1, Jdp2, Mir140, Unc5a, Mn1, Irs2, 2310057M21Rik, Bcl9l, Utrn, Btbd3, Sema6a, Klk7, Crispld1, Phf14, Crygd, Nog, Gli3, Hsd17b4, Enpp2,
Zfhx3, Zim1, Foxc2, Col4a6, Tcf7l2, Adam32, Zfp469, Pth1r, Adam12, Mef2c, Mir292, Slc35e3, Tns3, Chst15, Hs3st3a1, Adamts15, Slc29a1, Emp3, Spmip6, Smoc1, Bmp3, Scn5a, Foxp4, Mettl22
